Organism: Mus musculus
Source: Gene Ontology annotations
Aspect: cellular component
Evidence codes: EXP inferred from experiment

Genes annotated directly (2):
- Arl13b (ADP-ribosylation factor-like 13B): is active in, EXP (part of 9+0 non-motile cilium) PMID:26582389
- Exoc2 (exocyst complex component 2): is active in, EXP (part of 9+0 non-motile cilium) PMID:26582389

GO term: ciliary shaft
The mid part of a cilium between the ciliary base and ciliary tip that extends into the extracellular space.
Identifier: GO:0097544
Synonyms: cilial shaft; cilium shaft; flagellar shaft; flagellum shaft
Parent terms: is a cellular anatomical structure; part of cilium
